Organism: Drosophila melanogaster
Source: FlyEnrichr library GO Biological Process 2018
Set type: genes annotated to a Gene Ontology biological process

Genes (60):
al, bab1, bab2, Bap170, bowl, brm, btd, C15, CG30456, CG42674, CG43658, Cyp18a1, dally, Delta, Dll, Drak, ds, e(y)3, Exn, ftz-f1, GEFmeso, Gug, hh, hth, hyx,
l(3)psg2, lbe, lbl, Lim1, Mad, Med, mor, N, osa, Pak, Pka-C1, polybromo, Poxn, Pura, rept, Rho1, RhoGAP15B, RhoGAP16F, RhoGAP19D, RhoGAP54D, RhoGAP5A, RhoGAP68F, RhoGAP71E, RhoGAP92B, RhoGEF64C,
rn, sd, Sos, Sp1, TfAP-2, trio, tsh, Ubx, vg, wls

Gene set: leg disc morphogenesis (GO:0007478)
